17287849-SuppTable1b
Homo sapiens, Enrichr library GeneSigDB

Study: PMID:17287849
Set type: gene signatures transcribed from tables of published papers
Resource: https://pubmed.ncbi.nlm.nih.gov/22110038/

Genes (24):
AC006125.1, ADCY8, AP001324.1, APBB2, CCR4, CDC14A, CENPQ, CHST8, EXT1, GNRH2, GYPA, IL33, LINC03050, NEFL, NEURL1, NR5A2, OR3A2, PDAP1, PDE10A, PROS2P, RP1-38C16.3, SLC10A1, STATH, TBXA2R
